Organism: Homo sapiens
Source: Harmonizome dataset HMDB Metabolites of Enzymes
Set type: metabolite
Association: protein-metabolite associations by manual literature curation
Measurement: association by literature curation

Genes (77):
ATP11C, PCTP, ATP8A2, PLA2G6, PLA2G4F, ATP8B3, ATP8B2, PLB1, PLSCR1, PLSCR3, LPCAT2, PLA2G12A, PLA2G4D, PCYT1B, ARFGAP1, CHKA, ATP10D, PLA2G3, PITPNA, PLD3, ATP8A1, APOA5, PLCD3, PLTP, ATP8B1,
ATP9A, ABCB4, SCGB1A1, LRAT, ATP11A, PITPNM3, PLA2G2D, PLA2G10, PITPNM2, PLA2G15, ATP8B4, PCYT1A, LPCAT3, MOGAT2, LYPLA2, PLD6, PLA2G2F, LPCAT1, PEBP4, PNPLA6, PEMT, PITPNM1, PLA2G1B, SGMS1, CEPT1,
PLA2G12B, PLSCR5, PLA2G2A, ATP11B, ATP10B, LYPLA1, PLA2G2C, ATP10A, LCAT, PLD2, PITPNB, PLA2G4C, PTDSS1, PLA2G2E, CLC, PLA2G4E, SGMS2, PLA2G5, PLD1, PLA2G4B, BDH1, PLA2G4A, PLD4, CHPT1, PEBP1,
PLSCR4, PLSCR2

Gene list: PC(14:0/24:0)
Link: http://www.hmdb.ca/metabolites/HMDB07893
